Gene set: TSPAN13
Species: Homo sapiens
Database: Harmonizome dataset Pathway Commons Protein-Protein Interactions
Description: tetraspanin 13. The protein encoded by this gene is a member of the transmembrane 4 superfamily, also known as the tetraspanin family. Most of these members are cell-surface proteins that are characterized by the presence of four hydrophobic domains. The proteins mediate signal transduction events that play a role in the regulation of cell development, activation, growth and motility. [provided by RefSeq, Jul 2008] (NCBI Entrez Gene Database, 27075)
Link: http://www.ncbi.nlm.nih.gov/gene/27075
Set type: interacting protein
Association: protein-protein associations from low-throughput or high-throughput protein-protein interaction data
Measurement: association by data aggregation

Genes (4):
- APP (amyloid beta precursor protein)
- GLP1R (glucagon like peptide 1 receptor)
- ONECUT1 (one cut homeobox 1)
- ELAVL1 (ELAV like RNA binding protein 1)
